Golgi apparatus
Gallus gallus, Gene Ontology annotations

A membrane-bound cytoplasmic organelle of the endomembrane system that further processes the core oligosaccharides (e.g. N-glycans) added to proteins in the endoplasmic reticulum and packages them into membrane-bound vesicles. The Golgi apparatus operates at the intersection of the secretory, lysosomal, and endocytic pathways.

Identifier: GO:0005794
Synonyms: Golgi complex
Parent terms: is a intracellular membrane-bounded organelle; part of cytoplasm; part of endomembrane system
Child terms with annotated genes: Golgi membrane (398); GARP complex (3); Golgi lumen (9); cis-Golgi network (36); COG complex (10); COPI vesicle coat (9); clathrin coat of trans-Golgi network vesicle (15); Ric1-Rgp1 guanyl-nucleotide exchange factor complex (1); Golgi apparatus subcompartment (235); postsynaptic Golgi apparatus (3); TRAPPII protein complex (4); TRAPPIII protein complex (3)
Aspect: cellular component
Evidence codes: EXP inferred from experiment; IBA biological aspect of ancestor; IDA direct assay; IEA electronic annotation; ISS sequence or structural similarity

Genes annotated directly (20):
- RXYLT1 (ribitol xylosyltransferase 1): is active in, IBA | located in, IEA | part of, IEA
- SLC7A2 (solute carrier family 7 member 2): located in, IDA PMID:20399881
- OPTN (optineurin): is active in, IBA | located in, EXP PMID:12169269; IEA; ISS
- GALNT3 (polypeptide N-acetylgalactosaminyltransferase 3): colocalizes with, IEA | is active in, IBA
- MYO6 (myosin VI): located in, EXP PMID:11447109; EXP PMID:15837803; IEA; ISS
- RAB18 (RAB18, member RAS oncogene family): located in, IEA | is active in, IBA
- FTCD (formimidoyltransferase cyclodeaminase): located in, IDA PMID:9677386; IEA
- RAB6A (RAB6A, member RAS oncogene family): is active in, IBA | located in, ISS
- TENM1 (teneurin transmembrane protein 1): located in, IDA PMID:15777793; IEA
- VAMP7 (vesicle associated membrane protein 7): located in, IEA | is active in, IBA
- STK16 (serine/threonine kinase 16): is active in, IBA | part of, IEA
- SMO (smoothened, frizzled class receptor): colocalizes with, IEA | is active in, IEA
- OPN1LW (opsin 1 (cone pigments), long-wave-sensitive (color blindness, protan)): colocalizes with, IDA (part of retinal cone cell) PMID:2201661
- ARL1 (ADP ribosylation factor like GTPase 1): located in, ISS
- STK25 (serine/threonine kinase 25): colocalizes with, IEA | is active in, IBA
- LARGE1 (LARGE xylosyl- and glucuronyltransferase 1): is active in, IBA; IEA | located in, IEA; ISS
- TENM2 (teneurin transmembrane protein 2): located in, IDA PMID:10588872; IEA
- ATP1A3 (ATPase Na+/K+ transporting subunit alpha 3): located in, ISS
- TMEM251 (transmembrane protein 251): located in, ISS
- RAB8A (RAB8A, member RAS oncogene family): is active in, IBA | located in, ISS; IEA

Genes annotated directly: located in, IEA (439):
A0A8V0X5B8, A0A8V0X654, A0A8V0XFW5, A0A8V0YDX3, A0A8V0ZI40, A0A8V0ZRY6, A0A8V0ZVA9, A0A8V1AEI1, A0A8V1AFY1, ABCA1, ABCB6, ABCG1, ACBD3, ACER2, ACO1, ACSL3, ADAM10, ADCY3, AFTPH, AHSG, AKAP9, ANGPTL3, AP1AR, AP1B1, AP1G1,
AP1M1, AP1S2, AP1S3, AP3B1, AP3B2, AP3D1, AP3M1, AP3M2, AP3S1, AP3S2, AP4B1, AP4M1, APBA1, APBA2, APC2, APOA5, AQP2, ARCN1, ARF1, ARF3, ARF4, ARF5, ARFGAP1, ARFGAP2, ARFGEF1,
ARFGEF2, ARFIP1, ARFIP2, ARFRP1, ARHGAP33, ASAP1, ASAP2, ATF6B, ATG9A, ATP11B, ATP2C1, ATP2C2, ATP7A, ATP7B, ATP8A1, ATP8A2, ATP8B1, ATP8B2, ATP9A, ATP9B, AVPR1B, B2M, B3GAT3, B4GALT2, BACE1,
BACE2, BCL9, BECN1, BET1, BIRC6, BLZF1, BSDC1, CA4, CABP7, CALN1, CANT1, CAPN2, CASC4, CASD1, CBFA2T3, CBL, CCDC186, CCDC88A, CCDC91, CCNB1, CCNI, CD14, CD36, CD74, CDH1,
CDK5RAP2, CEP57, CERT1, CHAC1, CHST2, CLASP1, CLASP2, CLEC18, CLINT1, CLN5, CLSPN, CLVS1, CLVS2, CNTNAP2, COG3, COG5, COG7, COL26A1, COPA, COPB1, COPB2, COPG1, COPG2, COQ6, CORO7,
CPE, CPQ, CPTP, CREG2, CRELD2, CSNK1D, CSPG5, CUBN, CUX1, CYB5R2, DENND4C, DHH, DHX58, DLG1, DNM1L, DOPEY2, DSE, DUSP26, DYNC2H1, EFHD1, EGFR, EMID1, EMP2, ENPP7, ERGIC2,
ERGIC3, EXOC3, EXT2, FAM114A1, FAM177A1, FAM3C, FBXW8, FEM1A, FER1L6, FEZ1, FGF22, FGFR2, FGFR3, FGFR4, FGFRL1, FHDC1, FIBIN, FKTN, FNDC3A, FURIN, FUT4, FUT7, FUT9, GABARAPL2, GAK,
GALT, GCC1, GCC2, GCNT4, GCOG8, GDI1, GDNF, GFRA1, GGA1, GGA2, GGA3, GIGYF2, GIMAP8, GKAP1, GLA, GLG1, GNAI3, GOLGA2, GOLGA3, GOLGA5, GOLGB1, GOLPH3, GOLPH3L, GORAB, GOSR1,
GPR143, GPSM1, GRB2, HAS3, HFM1, HHAT, HID1, HIP1, HMP19, HOOK3, HS3ST1L, HTT, IFT20, IFT74, IGF2R, IMPAD1, KBTBD8, KDR, KIF20A, KLHL20, LACTB2, LAPTM4A, LGR5, LIPG, LMAN2,
LMAN2L, LMTK2, LOC107049174, LOC107050649, LOC107050717, LOC121108177, LOC415641, LOC423110, LPCAT1, LRBA, LRP2, LRPAP1, LRRK2, LTAP1, LYN, LYZ, M6PR, MACF1, MAN1A1, MAN1A2, MAN2A1, MANEA, MAPK15, MAPK8IP3, MAPKAP1,
MASP2, MBOAT4, MGAT2, MLANA, MON2, MPHOSPH9, MPL, MPPE1, MSLN, MTOR, MYDGF, MYH9, NAPEPLD, NAPG, NCOA7, NCSTN, NECAB3, NEDD4, NEDD4L, NEDD9, NIPAL1, NMT2, NOS3, NPC1, NPY,
NSG1, NUCB2, OBSL1, OCRL, OLFM3, OSBP, OTOF, PARK2, PCSK5, PCSK6, PCSK7, PCSK9, PDXDC1, PHETA1, PHETA2, PHEX, PI4K2A, PICALM, PICALML, PIH1D3, PIK3C2A, PKD1, PKDCCA, PKHD1, PLD1,
PLEKHA3, PLEKHA8, PLK3, PLPP3, PLSCR1, PMEL, POF1B, POFUT2, POSTN, PPT1, PRMT5, PROC, PSEN2, PSENEN, PSKH1, PTGDS, QSOX1, QSOX2, RAB11FIP3, RAB14, RAB18L, RAB20, RAB30, RAB31, RAB32,
RAB34, RAB38, RAB39B, RAB3GAP1, RAB7L1, RAB8B, RAF1, RAP2A, RAPSN, RASEF, RELCH, RER1, RFK, RHO, RIPOR1, RNF128, RNF24, RP2, RPGR, SCAMP5, SCLY, SCOC, SCYL2, SCYL3, SDF4,
SEC14L1, SEC16A, SEC22B, SELENOM, SERINC3, SGCE, SGMS2, SGSM3, SH3RF1, SLC16A13, SLC24A5, SLC26A11, SLC30A10, SLC35B2, SLC35B4, SLC35C1, SLC35C2, SLC35E1, SLC38A10, SLC39A9, SLC6A4, SMN, SMPD3, SNX1, SNX17,
SOD3, SPAG17, SPP1, STC2, STX10, STX11, STX16, SULF2, SURF4, SYT4, TBC1D14, TBC1D23, TENM3, TENM4, TEPSIN, TGM4, TM9SF2, TM9SF4, TMBIM4, TMC6, TMED5, TMEM115, TMEM130, TMEM173, TMEM230,
TMEM241, TMEM43, TMEM45B, TNKS, TPP1, TRAPPC10, TRAPPC2L, TRAPPC3, TRAPPC3L, TRAPPC5, TRAPPC6A, TRAPPC9, TSC2, TSNAX, UBXN2A, UNC50, USO1, USP33, USP6NL, VAMP4, VAPB, VPS13A, VPS33B, VPS41, VPS53,
VPS54, WDR11, WLS, XYLT2, YES1, YIF1B, YIPF1, YIPF4, YIPF5, YIPF6, ZDHHC13, ZDHHC17, ZDHHC5, ZFYVE1

Genes annotated directly: is active in, IBA | located in, IEA (93):
A0A8V1ABB1, APP, ARHGAP21, B4GALNT3, B4GALT1, B4GALT4, B4GALT5, B4GALT6, B4GALT7, B4GALTL, BICD1, BICD2, CAV1, CEP83, CLEC16A, COG1, CSGALNACT1, CST7, DYM, ENTPD6, EXTL3, FAIM2, FAM198A, FAM198B, FUT6,
GALNT11, GALNT2, GAS8, GLCE, GNPTAB, GNPTG, GOLGA1, GOLGA4, GOLIM4, GOLM1, GOPC, GORASP1, GORASP2, GPER1, HEATR5B, IFT57, ITM2B, ITM2C, KIAA0319L, LZTR1, MALRD1, MGAT5B, MYOC, NDST2, NMNAT2,
OSBPL11, OSBPL9, PAQR3, PLA2G4A, RAB11A, RAB33B, RAB43, RNF144A, SCRG1, SLC29A3, SLC30A1, SLC30A6, SLC30A7, SLC39A11, SORT1, SPATA16, STK26, SYAP1, TANGO2, TMBIM1, TMED10, TMED3, TMED7, TMEM165, TMEM87B,
TMF1, TPST1, TPST2, TRAPPC12, TRIP11, VTI1A, VTI1B, WDR44, YIPF3, YKT6, ZDHHC12, ZDHHC15, ZDHHC18, ZDHHC2, ZDHHC22, ZDHHC4, ZDHHC7, ZDHHC9

Genes annotated directly: located in, IEA; ISS (11):
- DBI (diazepam binding inhibitor, acyl-CoA binding protein)
- HAS2 (hyaluronan synthase 2)
- P3H2 (prolyl 3-hydroxylase 2)
- PDGFRA (platelet-derived growth factor receptor, alpha polypeptide)
- PRRC1 (proline rich coiled-coil 1)
- PSEN1 (presenilin 1)
- RABL3 (RAB, member of RAS oncogene family like 3)
- SHH (sonic hedgehog)
- TRAPPC11 (trafficking protein particle complex 11)
- UBXN2B (UBX domain protein 2B)
- VPS51 (VPS51 subunit of GARP complex)

Genes annotated directly: is active in, IEA (12):
A0A8V0XQM5, A0A8V0XUZ9, ARF6, CHST3, CHST7, DPAGT1, HS2ST1, RBX1, TGDS, TRIM3, UXS1, XYLT1

Genes annotated directly: is active in, IBA (69):
A0A8V0XQV0, A0A8V0YEY1, A0A8V0YH39, AKR7A2, B4GALNT4, CAV2, CEPT1, CHPT1, CUPIN1A, CUPIN1B, ENTPD4, ENTPD7, EXTL1, GALNT10, GALNT12, GALNT14, GALNT15, GALNT16, GALNT7, GALNT9, GALNTL6, GBGT1, GOSR2, GPR107, HEATR5A,
INPP5E, ITM2A, LARGE2, LOC100858962, LOC419409, MANSC1, MBTPS1, MGAT5, MTTPL, NDST3, NDST4, PDE4DIP, PLOD1, PLOD2, PREPL, RAB10L, RAB11AL, RAB19, RAB28, RAB2A, RAB37, RNF149, SEC23IP, SELENOI, SELENOI2,
SELENOK, SORCS1, ST6GAL1, ST6GAL2, STK24, TBC1D1, TBC1D22A, TBC1D22B, TBC1D5, TMED11, TMED6, TMEM167A, USP6, WBSCR17, WDR77, ZDHHC1, ZDHHC14, ZDHHC23, ZDHHC6

Genes annotated directly: is active in, IBA; IEA | located in, IEA (8):
- B4GALT3 (beta-1,4-galactosyltransferase 3)
- CHPF (chondroitin polymerizing factor)
- CHPF2 (chondroitin polymerizing factor 2)
- CHSY1 (chondroitin sulfate synthase 1)
- CHSY3 (chondroitin sulfate synthase 3)
- CSGALNACT2 (chondroitin sulfate N-acetylgalactosaminyltransferase 2)
- NDST1 (N-deacetylase and N-sulfotransferase 1)
- TMED2 (transmembrane p24 trafficking protein 2)

Genes annotated directly: part of, IEA (4):
PRKD1, RASGRP1, NRAS, HRAS

Genes annotated directly: is active in, IBA | located in, IEA; ISS (5):
SLC30A5, LYSMD3, RAB10, CDC50A, SORL1

Genes annotated directly: colocalizes with, IEA (5):
PDCD10, CAMSAP2, LRP6, PTCH1, PRKCE

Genes annotated directly: is active in, IEA | located in, IEA (6):
GBF1 PI4KB CUL3 HS3ST1 EXT1 B3GALT6

Genes annotated directly: colocalizes with, IBA | located in, IEA (4):
FAM20A, FAM20B, FAM20C, FAM20CL

Genes annotated directly: located in, ISS; IEA (7):
UBA5 MAPRE1 COLEC10 CHRNA3 NCS1 RABGAP1L WWOX

Further genes annotated to more specific terms (275):
MMP24, SLC35B3, HACE1, CNST, A0A1D5P9Q8, UST, MOSPD1, MPP4, A0A8V0X2F7, HS3ST6, PGAP4, HS3ST3B1L, DOP1B, CHST10, PITPNB, PARP12, LFNG, PIKFYVE, SLC9A8, GBA2, TMEM181, RHBDF1, STEAP2, GCNT2, CERK,
SLC35E3, SH3GLB2, PLD3, SULF1, A0A8V1A1P7, ARL5B, ST8SIA3L, ST6GALNAC3, TRAPPC2, DRD2, MANEAL, SEC23A, ST6GALNAC2, GCNT1, ST3GAL6, ARL3, STX8, CHST8, ST6GALNAC1, SLC35D3, SCAMP3, TMCO3, FUT8, VRK1, SAR1B,
CLTC, FUT10, SLC35D1, ABCA5, HSPG2, RFNG, ICA1, ST8SIA3, SCFD1, RAC1, MARCHF4, CHST12, B3GALNT1, TNKS2, NLRP3, ST8SIA4, ST3GAL1, TRAPPC8, TRAPPC4, GOLT1A, SCAMP4, SPPL2C, SNAP25, MOB4, SYT11,
STX12, ABCC5, WSCD2, YIPF7, NAA60, IHH, UGCG, APOO, PXYLP1, TVP23A, ERO1A, MYO1B, SREBF1, FZD5, GPHRB, GSAP, MAN1C1, GAD2, MFNG, CAMK1G, B3GALT1, RBFOX1, ST3GAL3, ARL2, SCAP,
MYO5A, BET1L, B3GNT5, RETREG1, WHAMM, CHST9, PGAP2, RAB36, CHP1, TMEM59L, INPP5K, CHID1, ATP8B3, RAB21, KDELR3, ARL5A, ST6GALNAC5, PLD4, B3GALNT2, CLSTN1, ST3GAL9, CHST6, OSBPL10, SPRING1, SLC35A5,
TMEM59, GNPNAT1, ST6GALNAC2L, CDC42, PI4K2B, LOC121106450, LOC101747844, VCPIP1, ATP8B4, COG4, SLC26A9, SLC35B1, CLBA1, CHST13, A0A8V0Z1U8, FAM91A1, LEPROT, ROCK1, ELAPOR1, B3GNT10, SH3GLB1, TGFBI, ST6GALNAC4, COG6, B3GNT3,
SLC35A1, CLCN5, DNMBP, MMD2, TGOLN2, SGMS1, TMEM8C, MGAT4B, DENND5A, SEC16B, NDFIP1, GALNT6, TRAF3IP3, TJAP1, ALDH7A1, B3GNT7, MGAT4A, HPD, GLT8D1, CLSTN2, TMEM79, GLIPR2, RTN1, CLSTN3, SLC35A3,
B3GALT5, ERGIC1, GOLGA7B, TMEM167B, C17orf75, SLC39A13, SLC35E2B, C6orf89, HS3ST3A1, TBC1D20, LDLRAD4, A4GALT, PTGES2, AP2B1, LITAF, SAR1A, ST8SIA1, CLTB, GAL3ST2, LYPLA2, GAL3ST4, ST6GALNAC6, MAN2A2, PHAF1, TRIM23,
VPS13B, DBNL, A0A8V0Z095, RAB26, ST8SIA5, SNAP29, ST3GAL4, RAB12, MARCHF2, B3GNT4, B3GALT2, FAM234B, CHST14, SYS1, PIK3R1, COPZ1, ST8SIA6, NSFL1C, CLTCL1, GALNT13, EBAG9, POMGNT1, GAL3ST1, NBEA, PLCE1,
SYNRG, ST3GAL2, SLC18A3, SH3BP5, A0A8V0X6H6, MFSD14A, ECE2, HS3ST5, CD2AP, ARFGAP3, NSF, LOC107050985, FUT11, A0A8V0X6I2, CAV3, MGAT4F, SLC10A7, COPE, GH, KDELR2, KRAS, DHCR24, GOLT1B, ST3GAL5, SLC35E4,
PGAP3, A0A8V1A189, HEPACAM2, ATL1, SREBF2, GCNT7, B3GAT1L, A0A8V0X4M5, MAP6, B3GAT1, CHST1, PMEPA1, ST3GAL8, CLTA, GALNT18, UBIAD1, B3GNT9, GOLGA7, A0A8V0YCD9, COG2, RIC1, ST8SIA2, PICK1, VPS45, TRAPPC13
